# Multiple endocrine neoplasia type 2

Organism: Homo sapiens
Source: Enrichr library Rare Diseases AutoRIF Gene Lists
Set type: genes associated with a disease
Resource: https://amp.pharm.mssm.edu/geneshot/

Genes (108):
ABO ACCS AFP AGA AGT AKT1 AMH APC BAX BCR BOLL BRAF BRCA1 BRCA2 CA2 CASR CBL CCK CDC73 CDKN1B CDKN2A CDKN2C CEACAM5 CGA CHUK
DBP DOK1 EGF EGFR EGLN1 EGR1 FAP FRS2 GAB1 GAN GCA GCM2 GDNF GFRA1 GFRA4 GPI GRB2 HP HRAS IL31RA IRS1 ITCH KDR KIT KRAS
MARCO MBP MEN1 MIP MKI67 MLH1 MOS MSH2 MYC NF1 NF2 NGF NODAL NRAS NRTN NTRK1 OSMR PAPPA PAX8 PGD PGLS PI3 PNMT POLE POMC
PRL PTEN PTH PTPN11 PTPN6 RB1 RBP3 RET RHO SCT SDHA SDHAF2 SDHB SDHC SDHD SHC1 SIN3A SRC SRI SRL STAT1 STAT3 TAT TERT TIMP3
TMEM127 TP53 TYR VGF VHL VIP WT1 ZNF22
